# Endohydrolysis of 1,4-alpha-D-glucosidic linkages in polysaccharides by alpha-amylase

Organism: Homo sapiens
Source: EHMN, ConsensusPathDB

Genes (6):
AMY1A, LYZL1, AMY1C, AMY2B, AMY2A, AMY1B
